Organism: Drosophila melanogaster
Source: Alliance of Genome Resources disease annotations
Evidence codes: IEA electronic annotation

Associated genes (3):
- CG10657 (uncharacterized protein): implicated via orthology, IEA based on rlbp1a (Dre)
- CG5958 (uncharacterized protein): implicated via orthology, IEA based on RLBP1 (Hsa)
- Cralbp (Cellular retinaldehyde binding protein): implicated via orthology, IEA based on RLBP1 (Hsa), rlbp1a (Dre)

Disease: Newfoundland cone-rod dystrophy
A cone-rod dystrophy that has material basis in homozygous or compound heterozygous mutation in the RLBP1 gene on chromosome 15q26.
Identifier: DOID:0111015
Synonyms: NFRCD
Parent terms: is a cone-rod dystrophy; is a retinitis pigmentosa
